# pharyngeal nerve

Organism: Caenorhabditis elegans
Source: WormEnrichr library Anatomy AutoRIF
Set type: genes linked to the term through PubMed papers that mention both

Genes (56):
unc-7, hif-1, eat-5, glit-1, ykt-6, sax-3, rme-2, zag-1, rfp-1, ser-7, hlh-11, oxi-1, unc-73, unc-6, dhp-2, eat-4, abf-2, flp-21, skn-1, ser-2, crt-1, flp-14, rft-2, pfn-2, dhp-1,
unc-51, unc-64, flp-8, tyra-3, ceh-38, itr-1, tbx-38, pak-1, unc-5, ast-1, lin-11, unc-86, rab-3, tsp-17, shn-1, npr-1, tol-1, daf-2, pha-4, pfn-3, mec-3, ubr-1, flp-12, flp-7, tax-6,
pfn-1, snb-1, rft-1, flp-1, tyra-2, ubc-1
